Organism: Homo sapiens
Source: Harmonizome dataset TargetScan Predicted Conserved microRNA Targets
Set type: microRNA
Association: target gene-microRNA associations predicted using conserved miRNA seed sequences
Measurement: association by computational motif search

Genes (205):
RASSF5, BICDL1, KRAS, XRCC5, RAVER2, ZKSCAN1, ARMC8, EPHA4, ZNF250, MOSPD2, MCTP1, CRIPT, GBP1, ATP13A3, SESTD1, GBP3, NDP, MED1, ARID2, IRS2, ZFP91, CXCL2, PAK5, TAP1, TRHDE,
LEP, PRSS23, ZNF785, GPRASP3, SLC39A8, BAHCC1, CHD9, CPEB3, MTMR4, IARS2, TASOR2, XPO1, SNX16, SLC25A14, SLC25A12, TAB3, NOX4, PLXNA4, EYA2, CAPN3, PLS3, KCNK10, FRS2, NFATC2IP, TMEM170B,
BACH1, SRRM2, OLA1, FSTL5, NYAP2, DNAJC6, IGDCC4, PSMD9, SELENOH, PWWP2A, HOXB3, ITGB8, CYCS, NUAK1, HSPA9, CD40LG, ZNF536, IPO8, PCED1A, NKD1, EYA3, PCSK1, TEAD1, PURA, LINC02860,
MCM9, DENND6A, CHL1, KLF12, ATP2C1, PDCD4, CXCL12, IDE, GAREM1, ARHGAP42, GNB4, ZMYND11, LRP6, MDH2, NSG2, SPIRE1, RADX, TSHZ1, SLC7A11, RPS10-NUDT3, NUDT3, PCDH9, ZNRF1, ADAM22, ITGA11,
VAMP1, SMIM10, AGL, SMARCC1, TMUB2, CAMK2G, YIPF6, GREB1, UST, MTSS1, GRM6, MPP7, KIN, NSUN5, FAM168B, DHCR24, LZTS3, TTYH2, CACNB4, HELZ, UBAP2L, HMGB3, FZD7, GABBR2, RPS6KA3,
KAZN, SSPN, SC5D, NFIB, SP8, PAPOLG, CDC42, PCDH20, PDZD2, RAB11A, ELAVL2, TTN, SF3A3, TBC1D15, PTEN, CTNND2, KDM5B, PPM1A, SSH2, IGFBP5, MRTFB, CCSER2, ZNF608, SLITRK1, ARHGEF37,
PTPRJ, HUNK, RGS6, TMEM236, EPN2, SLC8A1, PRP4K, ZNF853, ARPP19, TRIM2, PLAG1, STC2, TLL2, CTDSPL2, SMAD2, HCN1, NPAS3, PEX19, SMAD5, APBB2, DCAF17, MAP1B, CUX1, PCGF3, UBN2,
ZC3H12C, PRKCE, GDAP2, COPS2, NRP2, TMEM242, BNC2, GFRA1, TSHZ2, RBM8A, ZNF148, SH3PXD2A, NAA50, USP46, FRMD4A, HNRNPA3, PURB, RBFOX2, ANTXR2, EXOC5, C11orf87, CREBZF, DCUN1D5, ATXN1, FECH,
IGF1R, ORC4, CPD, GATAD2B, DCLK1

Set: hsa-miR-532-5p
Link: http://www.targetscan.org/cgi-bin/targetscan/vert_70/targetscan.cgi?mirg=hsa-miR-532-5p
